autosomal dominant tubulointerstitial kidney disease 1
Mus musculus, Alliance of Genome Resources disease annotations

An autosomal dominant tubulointerstitial kidney disease characterized by elevated serum uric acid (hyperuricemia) due to low fractional excretion of uric acid, defective urinary concentrating ability, 'bland' urinary sediment, and progression to end-stage renal failure that has material basis in heterozygous mutation in the gene encoding uromodulin on chromosome 16p12.

Identifier: DOID:0061122
Synonyms: ADMCKD2; ADTKD1; familial gout-kidney disease; familial gouty nephropathy; familial juvenile gouty nephropathy; Familial Juvenile Hyperuricemic Nephropathy 1
Parent terms: is a autosomal dominant tubulointerstitial kidney disease; is a gout; is a cystic kidney disease
Evidence codes: IEA electronic annotation

Associated genes (1):
- Umod (uromodulin): implicated via orthology, IEA based on UMOD (Hsa)
